# PMC12824674-BLOOD_BLD-2025-030775-mmc1.pdf-8-IRX1_IRX1

Organism: Homo sapiens
Source: Harmonizome dataset Rummagene Transcription Factor Associations 2026
Set type: transcription factor
Association: gene-transcription factor associations from automated text-mining of biomedical literature
Measurement: association by text-mining

Genes (24):
ARID1A ARID1B CDH23 CHEK2 DCLRE1C DKC1 EED EPOR ETS2 EZH2 GIGYF1 IRX1 JAK1 KDM6A KMT2C MYC NCOR2 NFIA PTCH1 SF3B1 STAG2 SUZ12 TET2 TP53

Study: PMC12824674
